# protein N-linked glycosylation

Organism: Homo sapiens
Source: Harmonizome dataset GO Biological Process Annotations 2025
Set type: biological process
Association: gene-biological process associations from curated gene annotations
Measurement: association by literature curation

A protein glycosylation process in which a carbohydrate or carbohydrate derivative unit is added to a protein via the N4 atom of peptidyl-asparagine, the omega-N of arginine, or the N1' atom peptidyl-tryptophan. (Gene Ontology, GO_0006487)

Genes (65):
- FUT6 (fucosyltransferase 6)
- PGM3 (phosphoglucomutase 3)
- GFPT2 (glutamine--fructose-6-phosphate transaminase 2)
- DDOST (dolichyl-diphosphooligosaccharide--protein glycosyltransferase non-catalytic subunit)
- FUT8 (fucosyltransferase 8)
- RPN2 (ribophorin II)
- DERL3 (derlin 3)
- RFT1 (RFT1 glycolipid translocator homolog)
- ALG3 (ALG3 alpha-1,3- mannosyltransferase)
- PMM2 (phosphomannomutase 2)
- TUSC3 (tumor suppressor candidate 3)
- UGGT2 (UDP-glucose glycoprotein glucosyltransferase 2)
- OST4 (oligosaccharyltransferase complex subunit 4, non-catalytic)
- ALG5 (ALG5 dolichyl-phosphate beta-glucosyltransferase)
- FUT4 (fucosyltransferase 4)
- UBE2J1 (ubiquitin conjugating enzyme E2 J1)
- MGAT4D (MGAT4 family member D)
- ENTPD5 (ectonucleoside triphosphate diphosphohydrolase 5)
- ALG8 (ALG8 alpha-1,3-glucosyltransferase)
- OSTC (oligosaccharyltransferase complex non-catalytic subunit)
- ALG9 (ALG9 alpha-1,2-mannosyltransferase)
- DOLPP1 (dolichyldiphosphatase 1)
- KRTCAP2 (keratinocyte associated protein 2)
- MGAT4C (MGAT4 family member C)
- GFPT1 (glutamine--fructose-6-phosphate transaminase 1)
- MGAT4B (alpha-1,3-mannosyl-glycoprotein 4-beta-N-acetylglucosaminyltransferase B)
- NUDT14 (nudix hydrolase 14)
- PMM1 (phosphomannomutase 1)
- ALG2 (ALG2 alpha-1,3/1,6-mannosyltransferase)
- MGAT5 (alpha-1,6-mannosylglycoprotein 6-beta-N-acetylglucosaminyltransferase)
- MOGAT1 (monoacylglycerol O-acyltransferase 1)
- STT3A (STT3 oligosaccharyltransferase complex catalytic subunit A)
- ALG11 (ALG11 alpha-1,2-mannosyltransferase)
- TMEM165 (transmembrane protein 165)
- FUT5 (fucosyltransferase 5)
- MOGS (mannosyl-oligosaccharide glucosidase)
- B4GALT1 (beta-1,4-galactosyltransferase 1)
- FUT3 (fucosyltransferase 3 (Lewis blood group))
- ALG1 (ALG1 chitobiosyldiphosphodolichol beta-mannosyltransferase)
- UGGT1 (UDP-glucose glycoprotein glucosyltransferase 1)
- DPM1 (dolichyl-phosphate mannosyltransferase subunit 1, catalytic)
- DPAGT1 (dolichyl-phosphate N-acetylglucosaminephosphotransferase 1)
- ALG10B (ALG10 alpha-1,2-glucosyltransferase B)
- TMEM258 (transmembrane protein 258)
- B4GALNT2 (beta-1,4-N-acetyl-galactosaminyltransferase 2 (SID blood group))
- MOGAT3 (monoacylglycerol O-acyltransferase 3)
- B4GALT7 (beta-1,4-galactosyltransferase 7)
- GAL3ST1 (galactose-3-O-sulfotransferase 1)
- ST6GAL1 (ST6 beta-galactoside alpha-2,6-sialyltransferase 1)
- ALG12 (ALG12 alpha-1,6-mannosyltransferase)
- MOGAT2 (monoacylglycerol O-acyltransferase 2)
- MAGT1 (magnesium transporter 1)
- DAD1 (defender against cell death 1)
- DOLK (dolichol kinase)
- MGAT5B (alpha-1,6-mannosylglycoprotein 6-beta-N-acetylglucosaminyltransferase B)
- STT3B (STT3 oligosaccharyltransferase complex catalytic subunit B)
- ALG13 (ALG13 UDP-N-acetylglucosaminyltransferase subunit)
- SLC39A8 (solute carrier family 39 member 8)
- RPN1 (ribophorin I)
- MAN1C1 (mannosidase alpha class 1C member 1)
- ST3GAL1 (ST3 beta-galactoside alpha-2,3-sialyltransferase 1)
- FUT9 (fucosyltransferase 9)
- ALG14 (ALG14 UDP-N-acetylglucosaminyltransferase subunit)
- ALG6 (ALG6 alpha-1,3-glucosyltransferase)
- MGAT4A (alpha-1,3-mannosyl-glycoprotein 4-beta-N-acetylglucosaminyltransferase A)

Link: http://amigo.geneontology.org/amigo/term/GO:0006487
